Organism: Homo sapiens
Source: DSigDB
Evidence: PubChem bioassay activity

Targets (4):
- DRD1 (dopamine receptor D1): Potency 0.1122 uM; Potency 0.2239 uM
- HTR1A (5-hydroxytryptamine receptor 1A)
- HTR2A (5-hydroxytryptamine receptor 2A)
- MTOR (mechanistic target of rapamycin kinase): Potency 5.8479 uM

Compound: (+)-Butaclamol
